# syntrophin complex

Organism: Bos taurus
Source: Gene Ontology annotations
Aspect: cellular component
Evidence codes: IEA electronic annotation

A protein complex that includes alpha-, beta1-, beta2-syntrophins and syntrophin-like proteins; the syntrophin complex binds to the second half of the carboxy-terminal domain of dystrophin; also associates with neuronal nitric oxide synthase.

Genes annotated directly (2):
- SNTG1 (syntrophin gamma 1): part of, IEA
- SNTG2 (syntrophin gamma 2): part of, IEA

Identifier: GO:0016013
Parent terms: is a plasma membrane protein complex; part of dystrophin-associated glycoprotein complex
